# negative regulation of apoptotic DNA fragmentation

Organism: Sus scrofa
Source: Gene Ontology annotations
Aspect: biological process
Evidence codes: IBA biological aspect of ancestor; IEA electronic annotation

Any process that stops, prevents or reduces the frequency, rate or extent of apoptotic DNA fragmentation.

Genes annotated directly (2):
- DFFA (DNA fragmentation factor subunit alpha): involved in, IBA; IEA
- DFFB (DNA fragmentation factor subunit beta): involved in, IEA

Identifier: GO:1902511
Synonyms: down regulation of apoptotic DNA fragmentation; down regulation of DNA catabolic process during apoptosis; down regulation of DNA catabolism during apoptosis; down regulation of DNA fragmentation involved in apoptotic nuclear change; down regulation of endonucleolytic DNA catabolic process involved in apoptosis; down-regulation of apoptotic DNA fragmentation
Parent terms: is a regulation of apoptotic DNA fragmentation; is a negative regulation of DNA catabolic process
Regulates: negatively regulates apoptotic DNA fragmentation
